Gene list: riboflavin metabolism
Species: Homo sapiens
Database: Harmonizome dataset KEGG Pathways
Description: The chemical reactions and pathways involving riboflavin (vitamin B2), the precursor for the coenzymes flavin mononucleotide (FMN) and flavin adenine dinucleotide (FAD). (Gene Ontology, GO_0006771)
Link: http://www.genome.jp/kegg/pathway/hsa/hsa00740.html
Set type: pathway
Association: protein-pathway associations from curated pathways
Measurement: association by literature curation

Genes (16):
ACP5, MTMR1, MTMR2, ACP6, ENPP1, PHPT1, ENPP3, LHPP, RFK, ACP3, MTMR6, FLAD1, ACP1, ACP4, ACP2, TYR
